Phenotype: Left aortic arch with retroesophageal right subclavian artery
Species: Homo sapiens
Database: Human Phenotype Ontology gene annotations
Description: Aortic arch crosses the left mainstem bronchus. The first branch is the right carotid artery, the second branch is the left carotid artery, the third branch is the subclavian artery, the fourth branch is the right subclavian artery arising from the posteromedial aspect of the distal aortic arch and continuing posterior to the esophagus to the right hand side of the body.
Identifier: HP:0011595
Parent terms: is a Abnormal branching pattern of left aortic arch

Genes with this phenotype in their diseases (1):
- IPO8 (importin 8): VISS syndrome (OMIM:619472, 1/9)
